microRNA set: GO0007028 cytoplasm organization
Species: Mus musculus
Database: miEAA, miRWalk GO mature

microRNAs (2):
mmu-miR-425-5p, mmu-miR-30e-5p
